# M5b Acute differentiated monocytic leukemia

Organism: Homo sapiens
Source: Enrichr library DisGeNET
Set type: genes associated with a disease
Resource: https://www.disgenet.org

Genes (104):
PLA2G4A, MMP14, MIR382, MALAT1, LPL, CCL3, CHPT1, WT1, CALM3, GGT1, CCL2, CALM2, CSF2, ETS1, IL18, TBC1D9, NPM1, CREBBP, ELL, SMYD5, MIR223, SPP1, CDA, MMP2, RPTOR,
TXN, CD14, CEBPA, MSE, CAB39L, EP300, MPO, CD38, PTPN11, MACROD1, MAPK3, SYT1, CX3CL1, CSF1R, CCR9, WNK1, DECR1, DHDDS, THBD, VLDLR, GORASP1, MAPKAP1, VDR, PICALM, RUNX1,
ALL1, HMGB1, CDKN1A, IL1B, ARHGAP26, SLC3A2, CIRBP, TNPO1, EGR1, CALM1, NME1, MYD88, NFE2L2, ADAM10, MLLT10, MSR1, ABCB1, VEGFA, MYO1F, CD34, CD163, NF1, MYADM, PPARG, CASP1,
PLG, IL6, CSF1, BCL2L1, KAT6A, NFKB1, BCL10, SH3GL1, KMT2A, TFRC, VCAM1, CXCL8, FLT3, TSG101, DNMT3A, RELA, ROS1, TP53, TIMP2, TNF, EPS15, NCOA2, MLLT3, F3, GPRC5A,
IFNG, PHF6, AKR1C1, SNAP91
